Gene list: PMC8256360-JCMM-25-6318-s002.docx-0-HNF1B HNF1B
Species: Homo sapiens
Database: Enrichr library Rummagene transcription factors
Study: PMC8256360
Set type: gene sets mined from supplementary tables of open-access papers
Resource: https://rummagene.com/

Genes (32):
- HNF4A (hepatocyte nuclear factor 4 alpha)
- HOXD13 (homeobox D13)
- HSP90B1 (heat shock protein 90 beta family member 1)
- HSP90B2P (heat shock protein 90 beta family member 2, pseudogene)
- HSPA5 (heat shock protein family A (Hsp70) member 5)
- HYOU1 (hypoxia up-regulated 1)
- IFT122 (intraflagellar transport 122)
- IFT140 (intraflagellar transport 140)
- IFT172 (intraflagellar transport 172)
- IFT27 (intraflagellar transport 27)
- IFT43 (intraflagellar transport 43)
- IFT74 (intraflagellar transport 74)
- IFT80 (intraflagellar transport 80)
- IGF2 (insulin like growth factor 2)
- INPP5E (inositol polyphosphate-5-phosphatase E)
- INVS (inversin)
- IQCB1 (IQ motif containing B1)
- KAT6B (lysine acetyltransferase 6B)
- KCNQ1 (potassium voltage-gated channel subfamily Q member 1)
- KIAA0586 (KIAA0586)
- KIF7 (kinesin family member 7)
- KMT2A (lysine methyltransferase 2A)
- LAMA3 (laminin subunit alpha 3)
- LAMB3 (laminin subunit beta 3)
- LAMC2 (laminin subunit gamma 2)
- LIPT2 (lipoyl(octanoyl) transferase 2)
- LRP2 (LDL receptor related protein 2)
- LRP5 (LDL receptor related protein 5)
- LZTFL1 (leucine zipper transcription factor like 1)
- MAPKBP1 (mitogen-activated protein kinase binding protein 1)
- TTC21B (tetratricopeptide repeat domain 21B)
- WDR19 (WD repeat domain 19)
